Charcot-Marie-Tooth disease type 1B
Homo sapiens, Orphanet rare diseases and associated genes

Charcot-Marie-Tooth disease type 1B (CMT1B) is a form of CMT1, caused by mutations in the MPZ gene (1q22), that presents with the manifestations of peripheral neuropathy (distal muscle weakness and atrophy, foot deformities and sensory loss). The phenotype is variable depending on the particular mutation. Two distinct presentations have been described: (1) an early infantile onset severe phenotype with delayed walking and motor nerve conduction velocities (MNCV) age 40), with normal or mildly slowed MNCV and more frequent hearing loss and pupillary abnormalities. CMT1B can also cause the classical CMT phenotype in about 15% of total CMT1B cases.

Identifier: ORPHA:101082
Parent terms: is a Charcot-Marie-Tooth disease type 1

Associated genes (1):
- MPZ (myelin protein zero): disease-causing germline mutation(s), PMID:20301384
